Organism: Mus musculus
Source: Gene Ontology annotations
Aspect: molecular function
Evidence codes: IEA electronic annotation; IMP mutant phenotype; ISO sequence orthology; ISS sequence or structural similarity

Genes annotated directly (6):
- Ace (angiotensin I converting enzyme): enables, ISS; IEA; ISO
- Amy2a5 (amylase 2a5): enables, ISS; ISO
- Ctsc (cathepsin C): enables, ISO; IEA
- Nqo2 (N-ribosyldihydronicotinamide quinone reductase 2): enables, IEA; ISO
- Tdg (thymine DNA glycosylase): enables, IEA; ISO
- Wnk4 (WNK lysine deficient protein kinase 4): enables, IMP (part of negative regulation of protein kinase activity) PMID:30765526

Genes annotated directly: enables, ISO (6):
- Amy1 (amylase 1, salivary)
- Amy2a1 (amylase 2a1)
- Nlgn4l (neuroligin 4-like)
- Npr3 (natriuretic peptide receptor 3)
- Nudt16 (nudix hydrolase 16)
- Slc22a6 (solute carrier family 22 (organic anion transporter), member 6)

GO term: chloride ion binding
Binding to a chloride ion (Cl-).
Identifier: GO:0031404
Synonyms: chloride binding; Cl- ion binding
Parent terms: is a anion binding
